Epilepsy progressive myoclonic type 3
Homo sapiens, Enrichr library Rare Diseases AutoRIF Gene Lists

Set type: genes associated with a disease
Resource: https://amp.pharm.mssm.edu/geneshot/

Genes (51):
GAPDH, LMNB2, MSC, CLN5, NUCLEOLIN, CA2, ATXN3, CGA, TREM2, SLC38A2, KCTD5, TYROBP, TG, CA3, MCOLN1, CST6, GFAP, PINK1, PGC, EMP1, COL6A2, GAN, SCN1A, PWP2, KCTD7,
NRF1, EPM2A, MECP2, NAV1, CACNA1A, BSCL2, SQSTM1, KCNC1, CLN3, HTT, PFKL, SIRT1, CA1, CSTB, SAT2, GAMT, LRRK2, MAL, SNX14, TFAM, C9orf72, EPG5, FOS, TTPA, ATXN1,
NHLRC1
